Osteopetrosis
Homo sapiens, Human Phenotype Ontology gene annotations

Abnormally increased formation of dense trabecular bone tissue. Despite the increased density of bone tissue, osteopetrotic bones tend to be more fracture-prone than normal.

Identifier: HP:0011002
Synonyms: Harder, denser, fracture-prone bones
Parent terms: is a Increased bone mineral density

Genes with this phenotype in their diseases (23):
- AMER1 (APC membrane recruitment protein 1): Osteopathia striata-cranial sclerosis syndrome (ORPHA:2780, very frequent)
- ANKH (ANKH inorganic pyrophosphate transport regulator): Craniometaphyseal dysplasia (ORPHA:1522, very frequent)
- CA2 (carbonic anhydrase 2): autosomal recessive osteopetrosis 3 (OMIM:259730, 2/2); Osteopetrosis with renal tubular acidosis (ORPHA:2785, very frequent)
- CLCN7 (Cl-/H+ antiporter 7): autosomal recessive osteopetrosis 4 (OMIM:611490, 2/2); Autosomal recessive malignant osteopetrosis (ORPHA:667, very frequent); autosomal dominant osteopetrosis 2 (OMIM:166600)
- CSF1R (colony stimulating factor 1 receptor): brain abnormalities, neurodegeneration, and dysosteosclerosis (OMIM:618476, 1/4)
- CTNNB1 (catenin beta 1): Osteopathia striata-cranial sclerosis syndrome (ORPHA:2780, very frequent)
- DHCR24 (24-dehydrocholesterol reductase): Desmosterolosis (ORPHA:35107, occasional)
- FBXO22 (F-box protein 22): Tayoun-Maawali syndrome (OMIM:621184, 1/15)
- FERMT3 (FERM domain containing kindlin 3): leukocyte adhesion deficiency 3 (OMIM:612840, occasional)
- GJA1 (gap junction protein alpha 1): Craniometaphyseal dysplasia (ORPHA:1522, very frequent)
- IKBKG (inhibitor of nuclear factor kappa B kinase regulatory subunit gamma): ectodermal dysplasia and immunodeficiency 1 (OMIM:300291, 1/1)
- KARS1 (lysyl-tRNA synthetase 1): Early-onset progressive leukoencephalopathy-central nervous system calcification-deafness-visual impairment syndrome (ORPHA:3240)
- LRP5 (LDL receptor related protein 5): autosomal dominant osteopetrosis 1 (OMIM:607634)
- LRP6 (LDL receptor related protein 6): autosomal dominant osteopetrosis 4 (OMIM:621449, 5/5)
- MITF (melanocyte inducing transcription factor): coloboma, osteopetrosis, microphthalmia, macrocephaly, albinism, and deafness (OMIM:617306, 1/2)
- OSTM1 (osteoclastogenesis associated transmembrane protein 1): Autosomal recessive malignant osteopetrosis (ORPHA:667, very frequent); autosomal recessive osteopetrosis 5 (OMIM:259720, 5/5)
- PLEKHM1 (pleckstrin homology and RUN domain containing M1): autosomal recessive osteopetrosis 6 (OMIM:611497, 2/2)
- PTDSS1 (phosphatidylserine synthase 1): Lenz-Majewski hyperostotic dysplasia (ORPHA:2658, very frequent)
- SLC4A2 (solute carrier family 4 member 2): osteopetrosis, autosomal recessive 9 (OMIM:620366, 1/1)
- SNX10 (sorting nexin 10): Autosomal recessive malignant osteopetrosis (ORPHA:667, very frequent); autosomal recessive osteopetrosis 8 (OMIM:615085, 8/8)
- TCIRG1 (T cell immune regulator 1, ATPase H+ transporting V0 subunit a3): autosomal recessive osteopetrosis 1 (OMIM:259700, 11/11); Autosomal recessive malignant osteopetrosis (ORPHA:667, very frequent)
- TNFRSF11A (TNF receptor superfamily member 11a): autosomal recessive osteopetrosis 7 (OMIM:612301, 8/8)
- TNFSF11 (TNF superfamily member 11): Autosomal recessive malignant osteopetrosis (ORPHA:667, very frequent); autosomal recessive osteopetrosis 2 (OMIM:259710)

Genes in whose patients this phenotype was looked for and not seen (1):
- CLCN7 : hypopigmentation, organomegaly, and delayed myelination and development (OMIM:618541, 0/2)
